Organism: Escherichia coli K-12 MG1655
Source: iModulonDB, dataset precise815
Method: independent component analysis of an RNA expression compendium
Expression variance explained: 0.08%

Member genes:
- zraP (b4002): zinc responsive, periplasmic protein with chaperone activity [Cell motility]
- zraR (b4004): DNA-binding transcriptional activator ZraR [Transcription]

iModulon: ZraR iModulon
Regulator: ZraR
Category: Metal Homeostasis
Overlap with the known regulon: precision 100%, recall 22%
